mononeuritis
Homo sapiens, Harmonizome dataset DISEASES Text-mining Gene-Disease Association Evidence Scores

Set type: disease
Association: gene-disease associations from automated text-mining of biomedical literature
Measurement: association by text-mining

Genes (39):
MPO PRTN3 CST7 HSPG2 ASPN ECI1 PMP22 IGLV2-14 SP6 MLLT1 HLA-DRB4 CRP TRIM21 NOTCH1 MAG CARTPT CD79A IDH2 TNFRSF1B TRPV1 TJP1 NGFR CD27 IDH1 FBXL20
BMP2 MS4A2 SERPINC1 TNFRSF1A PLA2G1B NGF EIF2AK3 GDNF SMUG1 BDNF CXCR3 TNFSF13B NF2 IL5
